GO term: adenylylsulfatase activity
Species: Rattus norvegicus
Database: Gene Ontology annotations
Description: Catalysis of the reaction: 5'-adenylyl sulfate + H2O = AMP + 2 H+ + sulfate.
Identifier: GO:0047627
Synonyms: adenylylsulphatase activity
Parent terms: is a hydrolase activity, acting on acid anhydrides, in sulfonyl-containing anhydrides
Aspect: molecular function
Evidence codes: IEA electronic annotation; ISO sequence orthology; ISS sequence or structural similarity

Genes annotated directly (1):
- Fhit (fragile histidine triad diadenosine triphosphatase): enables, IEA; ISS; ISO
